Organism: Homo sapiens
Source: Enrichr library Allen Brain Atlas 10x scRNA 2021
Set type: marker genes of a cell type
Resource: https://portal.brain-map.org/

Up-regulated or higher (28):
CEP162, ITPK1, SLC9A6, LOC101927359, FAM163B, NAF1, MGAT5B, TMEM59, LOC105379011, HPCA, CNRIP1, OPRM1, WSB2, MTMR9, SGPL1, LOC105376418, CCNL2, ELAPOR1, SLC20A1, NMNAT3, HIF1A, TMEM145, CCSAP, TTC9B, DIPK2A,
CXXC5, GDI1, LOC105379057

Down-regulated or lower (8):
- ABHD2 (abhydrolase domain containing 2, acylglycerol lipase)
- ABLIM1 (actin binding LIM protein 1)
- CDH9 (cadherin 9)
- DAB1 (DAB adaptor protein 1)
- GARNL3 (GTPase activating Rap/RanGAP domain like 3)
- NTM (neurotrimin)
- PTPRG (protein tyrosine phosphatase receptor type G)
- ROBO1 (roundabout guidance receptor 1)

Gene list: Human Exc L5 RORB MED8
